microRNA set: GO0001916 positive regulation of t cell mediated cytotoxicity
Species: Mus musculus
Database: miEAA, miRWalk GO mature

microRNAs (3):
mmu-miR-324-3p, mmu-miR-1a-3p, mmu-miR-122-5p
